# ceramide binding

Organism: Mus musculus
Source: Gene Ontology annotations
Aspect: molecular function
Evidence codes: IBA biological aspect of ancestor; IDA direct assay; IEA electronic annotation; ISO sequence orthology; ISS sequence or structural similarity

Binding to a ceramide, a class of lipids composed of sphingosine linked to a fatty acid. Ceramides are a major component of cell membranes.

Genes annotated directly (9):
- Cd300lf (CD300 molecule like family member F): enables, IDA PMID:23123064; ISO
- Cert1 (ceramide transporter 1): enables, ISS; ISO
- Cln8 (CLN8 transmembrane ER and ERGIC protein): enables, ISS; IBA; IEA; ISO
- Laptm4b (lysosomal-associated protein transmembrane 4B): enables, ISS; ISO
- Map1lc3b (microtubule-associated protein 1 light chain 3 beta): enables, ISO
- Plekha8 (pleckstrin homology domain containing A8): enables, ISS; IEA; ISO
- Pltp (phospholipid transfer protein): enables, IEA; ISO
- Vdac1 (voltage-dependent anion channel 1): enables, IEA; ISO
- Vdac2 (voltage-dependent anion channel 2): enables, ISS; ISO

Further genes annotated to more specific terms (9):
Clip3, Cptp, Epdr1, Gltp, Gltpd2, Mag, Pla2g4a, Psap, Rtn4r

Identifier: GO:0097001
Parent terms: is a sphingolipid binding
Child terms with annotated genes: ganglioside binding (5); ceramide 1-phosphate binding (5)
